NifA/RpoN iModulon
Bradyrhizobium diazoefficiens USDA 110, iModulonDB, dataset modulome

Regulator: NifA/RpoN
Function: Nitrogen fixation
Category: Nitrogen
Overlap with the known regulon: precision 18%, recall 94%
Method: independent component analysis of an RNA expression compendium
Expression variance explained: 9.84%

Member genes:
- bll5092
- bsr1750
- blr3567
- blr2520
- bll1751
- bll1766
- bll4570
- blr1752
- bll5326
- blr1954
- bsr1749
- blr2042
- bsr2152
- blr1955
- bsr2151
- blr1748
- blr4988
- blr1080
- blr2036
- blr1727
- blr2011
- blr1971
- blr1771
- blr2041
- bll1978
- blr4169
- blr2038
- bsl2575
- bsr1775
- blr1747
- bll1943
- blr0612
- blr1912
- blr7922
- blr2039
- blr1728
- bll2040
- blr2505
- bll1980
- blr1746
- bsr1723
- blr1992
- bll1872
- blr1720
- blr1753
- blr1679
- blr2150
- bll1762
- blr1950
- bll5734
- bll2107
- bll3193
- bll3763
- blr6953
- bll2067
- blr1081
- bsr1764
- blr2108
- bll1718
- bll5733
- blr0613
- bll1981
- bll2085
- blr1756
- bsl1772
- bsl1871
- blr1721
- blr1745
- blr2149
- blr1945
- blr1743
- blr5805
- bll1979
- bsr1907
- bll6941
- bll2063
- bll5726
- blr2135
- bll6942
- blr1744
- blr2136
- bsr2010
- bll1776
- blr5374
- bsr1760
- blr1768
- blr1759
- blr2145
- bll4232
- blr1964
- bll1767
- blr1773
- blr0241
- blr1765
- bll6954
- bsl1637
- blr6062
- blr1850
- blr2687
- bll2141
- bll1858
- bll7921
- blr1852
- blr2133
- bsr1757
- blr1970
- blr1774
- blr2147
- blr1851
- blr2037
- bll1741
- bll6940
- blr2143
- bll6939
- bll2004
- bll2142
- bll1754
- blr1763
- blr1726
- blr1761
- blr2132
- bll2137
- bll1777
- blr1770
- bll6949
- blr1879
- blr8234
- bll7178
- blr1882
- blr2131
- blr2134
- blr1880
- blr2144
- bsr1739
- blr1755
- blr3675
- bll2059
- bsl1908
- blr1769
- blr2146
- bll2060
- blr7289
- blr1719
- bll1944
- blr7883
- bll1906
- bll6950
- blr4466
- blr2044
- bll6061
- blr2148
- blr6952
- bll6948
- blr6145
- bsr1758
- blr3677
- blr2106
- blr6951
